Organism: Homo sapiens
Source: DisGeNET, all sources
Class: Mental or Behavioral Dysfunction

Score 0.3 or more (115):
DRD2, ADARB2, ATP1B1, CDH13, CFTR, CHRM2, CHRNA5, CNR1, CYP2D6, DDX1, DNAH8, DOCK1, DSCAM, EHHADH, ETV6, FAAH, FHIT, GRIA4, GRIK2, GRM5, GRM7, INSR, AFF3, ABLIM1, MSRA,
MYO6, NPY, NRCAM, OPRD1, OPRM1, PBX1, PDE1C, PMAIP1, PRKCE, PRKCH, QSOX1, RAD51B, SLC6A4, SLC10A2, SLC22A3, EIPR1, CSRP3, BCAR3, MKNK1, PRPF4, PIWIL1, NRXN3, AKAP7, CXCL14, CHD1L,
SLK, FARP1, PATJ, ABCC4, KLF12, PLA2R1, LIMCH1, SAMD4A, XPO6, FKBP15, SYNE1, RHBDD3, TIAM2, FAM184B, CTNNA3, CD274, NME7, POLR1D, SLC45A2, MPC1, CHCHD3, APPL2, CCDC91, PACS1, FRMD4A,
WDR11, PARVA, MYO5C, TENM2, GBA3, XYLT1, CSMD1, CDCP1, PCDH15, FAM184A, ZNF385D, TTC21B, THSD4, SEMA6D, CSRNP3, ZNF606, FHOD3, COLEC12, LRMDA, RTL6, HYCC1, AGBL4, ZNF804A, CADPS2, SLC2A13,
XKR4, CSMD3, ANO4, BPIFA2, MACROD2, MPP7, SPMIP5, LDLRAD3, OR51E1, C19orf18, ZNF366, CERS6, HSPA12A, TMPRSS7, C5orf63

Score below 0.1, mostly text-mined (6):
- WASF2 (WASP family member 2)
- DNASE1L3 (deoxyribonuclease 1L3)
- DMTN (dematin actin binding protein)
- GABRA2 (gamma-aminobutyric acid type A receptor subunit alpha2)
- WASF1 (WASP family member 1)
- CTNNBL1 (catenin beta like 1)

Disease: Drug Use Disorders
UMLS: C0013222
